dauer inner labial sensillum variant
Caenorhabditis elegans, WormBase phenotype annotations

Dauer stage animals exhibit variations in the quantity, structure or organization of the components of the inner labial ring compared to control. In C. elegans, the ring is composed of six sensilla, which include associated neurons IL1 & IL2.

Identifier: WBPhenotype:0001561
Parent terms: is a inner labial morphology variant; is a dauer labial sensillum variant

Genes whose perturbation gives this phenotype (1):
- unc-86 (Transcription factor unc-86): (allele) WB:WBVar00089808
